response to vitamin K
Rattus norvegicus, Gene Ontology annotations

Any process that results in a change in state or activity of a cell or an organism (in terms of movement, secretion, enzyme production, gene expression, etc.) as a result of a vitamin K stimulus.

Identifier: GO:0032571
Parent terms: is a response to vitamin; is a response to ketone
Child terms with annotated genes: response to menaquinone (1); cellular response to vitamin K (3)
Aspect: biological process
Evidence codes: IEA electronic annotation; IEP expression pattern

Genes annotated directly (4):
- Bglap (bone gamma-carboxyglutamate protein): involved in, IEP PMID:21944271; IEA
- F5 (coagulation factor V): involved in, IEP PMID:658784
- F7 (coagulation factor VII): involved in, IEP PMID:3379837
- Ggcx (gamma-glutamyl carboxylase): involved in, IEP PMID:8702425

Further genes annotated to more specific terms (4):
- Ccl5 (C-C motif chemokine ligand 5)
- Gas6 (growth arrest specific 6)
- Mif (macrophage migration inhibitory factor)
- Postn (periostin)
